# Palatopharyngeal incompetence

Organism: Homo sapiens
Source: Enrichr library Rare Diseases AutoRIF ARCHS4 Predictions
Set type: genes associated with a disease
Resource: https://amp.pharm.mssm.edu/geneshot/

Genes (200):
AARS1, ABL1, ACSM5, ACTN4, AGPAT3, AGT, AHCY, AKT1, AKT1S1, ALB, ALDH4A1, AMBP, ANKRD52, AP3D1, APH1A, APOA5, APOC1, APOC4-APOC2, APOH, ARFGAP1, ARHGAP35, ASGR2, ATAD3A, ATG9A, ATRN,
ATXN2L, BAG6, BCAR1, BOK, BSG, C4A, C8A, C8B, CAPNS1, CARM1, CD81, CDC42BPB, CDC42EP1, CDK16, CENPB, CEP170B, CERS2, CFB, CHPF, CLPTM1, CLUH, CNOT12, COL18A1, CPB2, CTNNA1,
DAG1, DVL1, EIF3B, EIF4G1, EIF4H, EPHX1, ERF, ESRRA, F11, F7, FGA, FGL1, FLII, FTCD, FURIN, GAA, GALNT2, GANAB, GBF1, GCN1, GIPC1, GJB1, GLUD1, GRINA, GTF3C1,
HDLBP, HIRA, HPR, HSD17B6, HYOU1, ICMT, ILRUN, INF2, INTS1, ISOC2, ITGB5, ITIH1, ITIH3, ITIH4, KDELR2, KDM5C, KHSRP, KIAA2013, KIF1C, LAMB2, LAMP1, LASP1, LONP1, LRP5, LRRC59,
LSS, MAP4, MAT1A, MBL2, MFN2, MGAT4B, MINK1, MLEC, MOGS, MST1, MYO1C, NACC1, NAGLU, NCLN, NDST1, NECTIN2, NELFB, NFE2L1, NOMO1, NOMO2, NOP9, NUCB1, ORM1, ORM2, P4HB,
PAH, PC, PCK2, PCYT2, PDIA4, PES1, PLCB3, PLEKHM2, PLG, PLOD1, PLXNB2, POR, PRKCSH, PROC, PRPF19, PRRC2A, PSMD3, PTBP1, PTPA, PTPN23, PVR, PXDC1, RAB11FIP5, RAB35, RAD23B,
RANGAP1, RER1, RRBP1, RUSF1, SBF1, SCAF1, SDF4, SEC61A1, SENP3, SERINC2, SERPINC1, SERPINF2, SHC1, SLC12A4, SLC1A5, SLC25A1, SLC25A10, SLC27A4, SLC2A2, SLC38A3, SLC39A14, SLC39A7, SLC4A2, SMG5, SND1,
SNX33, SORBS3, STEAP3, STRN4, SUPT6H, SURF4, SZRD1, TAOK2, TBC1D9B, TFE3, TJP2, TM9SF4, TMBIM1, TMEM214, TMEM250, TMEM63B, TPD52L2, TRAF7, TRIM28, TRIP6, U2AF2, UPF1, VARS1, ZC3H7B, ZDHHC5
